Organism: Homo sapiens
Source: Harmonizome dataset DGIdb Drug Targets 2026
Set type: drug
Association: protein-drug associations by data aggregation and curation
Measurement: association by data aggregation

Genes (11):
- ALOX12 (arachidonate 12-lipoxygenase, 12S type)
- BLM (BLM RecQ like helicase)
- KAT2A (lysine acetyltransferase 2A)
- ALOX15 (arachidonate 15-lipoxygenase)
- USP1 (ubiquitin specific peptidase 1)
- HPGD (15-hydroxyprostaglandin dehydrogenase)
- POLK (DNA polymerase kappa)
- ALDH1A1 (aldehyde dehydrogenase 1 family member A1)
- HSD17B10 (hydroxysteroid 17-beta dehydrogenase 10)
- VDR (vitamin D receptor)
- CYP3A4 (cytochrome P450 family 3 subfamily A member 4)

Set: 5,7-DIHYDROXYISOFLAVONE
Link: https://dgidb.org/results?searchType=drug&searchTerms=5,7-DIHYDROXYISOFLAVONE
